Organism: Homo sapiens
Source: ChEA3 tissue library, adipose
Content: genes co-expressed with the factor in samples of this tissue

Co-expressed genes (300):
PAK3, GJD2, SPATA4, AC091493.1, GPR35, UBTFL9, RP11-43P5.1, PCDHB1, FGF18, RP4-569D19.5, RPS3AP46, ZNF66, RP11-628J14.1, BCDIN3D, HMGN1P14, CTD-2062F14.2, CELF4, RPGRIP1, GPR85, CELF5, PCNX2, MARVELD3, RP11-473P24.2, CNKSR2, RAD51C,
RP11-93O17.2, RPS2P45, GBP1P1, ELAVL3, KIAA1210, SDC3, MS4A10, KCNJ3, ZNF578, SHOX, PPM1N, CYCSP35, RP11-334E6.2, ZNF280B, CD47, CFAP157, CDC42SE1, SPATA17, SLC60A2P1, RIPPLY3, ZNF527, LLNLF-187D8.1, MIR1915HG, TIAL1, LANCL3,
FAM234B, COA6, STRIP2, RP11-350G24.2, FGF8, B3GAT2, ZNF284, DCLRE1C, GRM3, RNASEH2B, TOX4, KXD1, PGBD4, ERCC4, SHISA2, RP11-480O10.2, TRIM72, PPIL6, CACNA1A, CDKL1, MIA2, PRRT2, ZNF414, SLC30A7, KCNMB4,
LRRC37A, RSRC1, PCDHB9, STK31, ZNF688, RAD52, SLC25A48, AFMID, SLITRK5, SLX4IP, CPNE5, GPATCH2, WNT3, EFR3B, MMACHC, ALG14, C16orf54, BTBD9, EMX2, ZNF70, CCNI2, MPZL3, DPP6, RP11-38O23.4, CCR4,
ASB15, PITX1, MYOG, SLC26A4, DNMT3A, PIGX, SAMD12, SYT12, LRRC4C, PARD6B, MYO15A, ZNF100, CPEB1, KBTBD7, TIMM50, GDPGP1, FAM76A, CDH7, SYT14, MYO3B, SLC15A1, CD3G, MARVELD2, DPF3, SCUBE1,
CTD-2369P2.10, U2AF1L4, PDGFA, INTS6, ADH6, SENP2, SHROOM1, NMD3, CTSLP2, SYCP3, VRK3, ZNF333, RP5-994D16.11, SKIDA1, AC073055.2, ZNF836, RP11-354K4.1, MEMO1, SUZ12P1, ZNF652, GRIN2A, ANKS1B, SRSF6, PPIAL4G, CNR2,
MIMS1, GABBR2, METTL2A, KAT8, ZNF268, PCSK6, OSBPL6, SERAC1, TTC39C, RND2, RUNX3, MTHFD2P1, PTGIR, MAFF, GINS4, ZSWIM1, SLC41A2, HAUS5, NTNG1, FAM110B, ADRB1, HEPACAM, ZNG1E, AMER3, ZBTB20,
TRIM59, SULT1A1, ANK3, PCDH17, TBC1D7, SLC3A1, RP11-217O12.1, KCNMB1, RBM41, ZNF570, AC000367.1, DCUN1D3, TNFRSF13C, WDR36, ZNF546, FAM110D, CHST5, SRCIN1, MOGAT3, RP11-113I24.1, RIC3, MRPS23, CEP41, MIXL1, TBR1,
ARID3A, NUDT6, KAT7, HSPA1B, LRRC69, TRIM41, ONECUT2, METTL9, EYA1, RAB12, CYP1A2, OCLN, ADNP, STAG2, SCYL3, ZDHHC2, HACE1, ARL4A, HINFP, IL5RA, TNFSF13B, EGLN3, VDAC1P8, NPFFR1, MS4A2,
ARHGAP44, FBXO21, BMPR1B, WDR31, KLLN, MIR9-1HG, NPAS3, CNNM2, SFI1, BROX, PDZD7, PIAS2, NCALD, GCNT4, ZNF286B, EPPK1, PIGR, PRCP, RBM23, AL513523.1, AL513523.2, CDIN1, FMR1, RP11-617J18.1, PRKN,
BTBD7P1, HDAC9, CEBPZOS, TRIM38, RP11-229P13.2, FBXL17, PRRG3, PAX1, ETFBKMT, COMMD4, PDE11A, GCM1, SPINT2, NCAM1, FANK1, PXMP4, GPR157, ACVR2B, EEF1A1P14, SLC17A8, PPARA, B4GALT1, RP11-503N18.5, CD226, ACVR2A,
STX3, APOBEC3D, DNASE1, DR1, CENPQ, EFCAB11, ATP1B2, PLCE1, TMEM144, RAD54L2, PAX5, CACNG2, MON1B, CNDP1, TTLL5, LIPH, IFT88, KCNJ15, FANCD2, ANKRD13D, SLC14A1, ZNF506, FGD1, RFC3, PLEKHA3

Transcription factor: HNF1B (HNF1 homeobox B)
